all-trans retinal 3,4-desaturase activity
Macaca mulatta, Gene Ontology annotations

Catalysis of the reaction: all-trans-retinal + 2 H+ + O2 + 2 reduced [adrenodoxin] = all-trans-3,4-didehydro retinal + 2 H2O + 2 oxidized [adrenodoxin].

Identifier: GO:0061897
Parent terms: is a oxidoreductase activity, acting on paired donors, with incorporation or reduction of molecular oxygen
Aspect: molecular function
Evidence codes: IBA biological aspect of ancestor

Genes annotated directly (1):
- CYP27C1 (cytochrome P450 family 27 subfamily C member 1): enables, IBA
